Kidney-L3-T
Homo sapiens, Enrichr library Azimuth 2023

Set type: marker genes of a cell type
Resource: https://azimuth.hubmapconsortium.org/

Genes (9):
CD96, CAMK4, CD247, RHOH, SLFN12L, LINC01934, ITK, THEMIS, BCL11B
